Organism: Candida tropicalis MYA-3404
Source: Gene Ontology annotations
Aspect: molecular function
Evidence codes: IEA electronic annotation

Genes annotated directly (1):
- BCY1: enables, IEA

GO term: cAMP-dependent protein kinase regulator activity
Modulation of the activity of the enzyme cAMP-dependent protein kinase.
Identifier: GO:0008603
Synonyms: 3',5' cAMP-dependent protein kinase regulator activity; 3',5'-cAMP-dependent protein kinase regulator activity; adenosine 3',5'-cyclophosphate-dependent protein kinase regulator activity; cyclic AMP-dependent protein kinase regulator activity
Parent terms: is a protein kinase regulator activity
